MRT-68601
Homo sapiens, Probes & Drugs

Targets (8):
- BRSK2 (BR serine/threonine kinase 2): biochemical pActivity 5.72
- IKBKE (inhibitor of nuclear factor kappa B kinase subunit epsilon): inhibitor; biochemical pActivity 7.52
- MKNK1 (MAPK interacting serine/threonine kinase 1): biochemical pActivity 4.72
- CDK2 (cyclin dependent kinase 2): biochemical pActivity 6.2
- MARK3 (microtubule affinity regulating kinase 3): inhibitor; biochemical pActivity 7.92
- TBK1 (TANK binding kinase 1): inhibitor; biochemical pActivity 8.22; cellular pActivity 7.24
- MAP3K7 (mitogen-activated protein kinase kinase kinase 7): inhibitor; biochemical pActivity 7.92
- AURKB (aurora kinase B): biochemical pActivity 6.16
